Organism: Homo sapiens
Source: Harmonizome dataset NURSA Protein-Protein Interactions
Set type: interacting protein
Association: protein-protein associations by co-occurrence of proteins in complexes recovered using IP-MS
Measurement: protein complex by immuno-precipitation followed by mass spectrometry

Genes (5):
- RANBP10 (RAN binding protein 10)
- GID8 (GID complex subunit 8 homolog)
- ARMC8 (armadillo repeat containing 8)
- YPEL5 (yippee like 5)
- WDR26 (WD repeat domain 26)

Set: RANBP9
RAN binding protein 9. This gene encodes a protein that binds RAN, a small GTP binding protein belonging to the RAS superfamily that is essential for the translocation of RNA and proteins through the nuclear pore complex. The protein encoded by this gene has also been shown to interact with several other proteins, including met proto-oncogene, homeodomain interacting protein kinase 2, androgen receptor, and cyclin-dependent kinase 11. [provided by RefSeq, Jul 2008] (NCBI Entrez Gene Database, 10048)
Link: http://www.ncbi.nlm.nih.gov/gene/10048
